# regulation of cytokine production

Organism: Homo sapiens
Source: miEAA, miRPathDB GO Biological process mature

microRNAs (28):
- hsa-miR-1181
- hsa-miR-135a-5p
- hsa-miR-138-5p
- hsa-miR-140-5p
- hsa-miR-145-5p
- hsa-miR-146a-5p
- hsa-miR-146b-5p
- hsa-miR-148a-3p
- hsa-miR-152-3p
- hsa-miR-15a-5p
- hsa-miR-182-5p
- hsa-miR-199a-5p
- hsa-miR-200a-3p
- hsa-miR-200b-3p
- hsa-miR-200c-3p
- hsa-miR-205-5p
- hsa-miR-21-5p
- hsa-miR-214-3p
- hsa-miR-29a-3p
- hsa-miR-29b-3p
- hsa-miR-34a-5p
- hsa-miR-34b-5p
- hsa-miR-423-3p
- hsa-miR-574-3p
- hsa-miR-586
- hsa-miR-605-3p
- hsa-miR-625-3p
- hsa-miR-9-5p
